Organism: Xenopus laevis
Source: Alliance of Genome Resources disease annotations
Evidence codes: IEA electronic annotation

Associated genes (2):
- tek.L (TEK receptor tyrosine kinase L homeolog): implicated via orthology, IEA based on TEK (Hsa)
- tek.S (TEK receptor tyrosine kinase S homeolog): implicated via orthology, IEA based on TEK (Hsa)

Further genes annotated to more specific terms (2):
cyp1b1.L, cyp1b1.S

Disease: primary congenital glaucoma
A glaucoma that is characterized by damage to the optic nerves that reduces peripheral vision and leads to blindness, has material basis in mutation in the MYOC gene and appears before the age of 5 without other associated abnormalities.
Identifier: DOID:0050593
Parent terms: is a monogenic disease; is a physical disorder; is a glaucoma; is a Hereditary Eye Diseases
Child terms with annotated genes: buphthalmos (2); hydrophthalmos (2)
